# Hereditary Paraganglioma-Pheochromocytoma Syndrome

Organism: Homo sapiens
Source: DisGeNET, curated associations
Class: Disease or Syndrome

Associated genes (23):
- SDHC (succinate dehydrogenase complex subunit C): score 0.61; CLINGEN, GENOMICS_ENGLAND; 8 papers
- MAX (MYC associated transcriptional regulator X): score 0.60; CLINGEN, GENOMICS_ENGLAND; 8 papers
- SDHD (succinate dehydrogenase complex subunit D): score 0.60; CLINGEN, GENOMICS_ENGLAND; 9 papers
- SDHAF2 (succinate dehydrogenase complex assembly factor 2): score 0.60; CLINGEN, GENOMICS_ENGLAND; 6 papers
- SDHA (succinate dehydrogenase complex flavoprotein subunit A): score 0.50; CLINGEN, GENOMICS_ENGLAND; 8 papers
- SDHB (succinate dehydrogenase complex iron sulfur subunit B): score 0.43; CLINGEN; 8 papers
- TMEM127 (transmembrane protein 127): score 0.40; CLINGEN; 8 papers
- EPAS1 (endothelial PAS domain protein 1): score 0.30; CLINGEN; 3 papers
- FH (fumarate hydratase): score 0.30; CLINGEN; 6 papers
- GDNF (glial cell derived neurotrophic factor): score 0.30; CLINGEN; 1 papers
- MDH2 (malate dehydrogenase 2): score 0.30; CLINGEN; 1 papers
- MEN1 (menin 1): score 0.30; CLINGEN; 5 papers
- MET (MET proto-oncogene, receptor tyrosine kinase): score 0.30; CLINGEN; 1 papers
- MITF (melanocyte inducing transcription factor): score 0.30; CLINGEN; 1 papers
- NF1 (neurofibromin 1): score 0.30; CLINGEN; 10 papers
- RET (ret proto-oncogene): score 0.30; CLINGEN; 12 papers
- VHL (von Hippel-Lindau tumor suppressor): score 0.30; CLINGEN; 12 papers
- KMT2D (lysine methyltransferase 2D): score 0.30; CLINGEN; 1 papers
- BAP1 (BRCA1 associated deubiquitinase 1): score 0.30; CLINGEN; 1 papers
- MERTK (MER proto-oncogene, tyrosine kinase): score 0.30; CLINGEN; 1 papers
- KIF1B (kinesin family member 1B): score 0.30; CLINGEN; 5 papers
- EGLN1 (egl-9 family hypoxia inducible factor 1): score 0.30; CLINGEN; 6 papers
- EGLN2 (egl-9 family hypoxia inducible factor 2): score 0.30; CLINGEN; 1 papers

UMLS: C1708353
